GO term: peptidoglycan transmembrane transporter activity
Species: Mus musculus
Database: Gene Ontology annotations
Description: Enables the transfer of peptidoglycans, a class of glycoconjugates found in bacterial cell walls, from one side of a membrane to the other.
Identifier: GO:0015647
Synonyms: murein transporter activity
Parent terms: is a macromolecule transmembrane transporter activity; is a carbohydrate derivative transmembrane transporter activity
Aspect: molecular function
Evidence codes: IDA direct assay; IEA electronic annotation; ISO sequence orthology; ISS sequence or structural similarity

Genes annotated directly (2):
- Slc15a4 (solute carrier family 15, member 4): enables, ISS; IEA; ISO
- Slc15a3 (solute carrier family 15, member 3): enables, IDA PMID:24695226
